GO term: regulation of deadenylation-dependent decapping of nuclear-transcribed mRNA
Species: Canis lupus familiaris
Database: Gene Ontology annotations
Description: Any process that modulates the frequency, rate or extent of deadenylation-dependent decapping of nuclear-transcribed mRNA.
Identifier: GO:0106288
Parent terms: is a regulation of mRNA catabolic process
Regulates: regulates deadenylation-dependent decapping of nuclear-transcribed mRNA
Child terms with annotated genes: negative regulation of deadenylation-dependent decapping of nuclear-transcribed mRNA (1)
Aspect: biological process
Evidence codes: IEA electronic annotation

Genes annotated directly (1):
- CAPRIN1 (cell cycle associated protein 1): involved in, IEA

Further genes annotated to more specific terms (1):
EIF4ENIF1
